Organism: Homo sapiens
Source: DSigDB
Evidence: PubChem bioassay activity

Targets (4):
- AR (androgen receptor): Ratio Potency (uM) 17.3739 uM; Potency 24.4182 uM; Ratio Potency (uM) 25.3735 uM
- NR1I2 (nuclear receptor subfamily 1 group I member 2): Potency 7.0795 uM
- NFE2L2 (NFE2 like bZIP transcription factor 2): Ratio Potency (uM) 33.5515 uM
- ESR1 (estrogen receptor 1): Potency 6.082 uM

Compound: TRIPHENYL PHOSPHATE
